Set: BL3029 (HIST4H4)
Species: Homo sapiens
Database: Harmonizome dataset NURSA Protein Complexes
Set type: protein complex
Association: protein-protein complex associations by identification of protein in complex recovered using IP-MS
Measurement: protein complex by immuno-precipitation followed by mass spectrometry

Genes (16):
- CPSF7 (cleavage and polyadenylation specific factor 7)
- ESCO2 (establishment of sister chromatid cohesion N-acetyltransferase 2)
- HSPA1B (heat shock protein family A (Hsp70) member 1B)
- HSPA5 (heat shock protein family A (Hsp70) member 5)
- HSPA6 (heat shock protein family A (Hsp70) member 6)
- HSPA8 (heat shock protein family A (Hsp70) member 8)
- KLC3 (kinesin light chain 3)
- RBBP7 (RB binding protein 7, chromatin remodeling factor)
- TOP2A (DNA topoisomerase II alpha)
- TUBA3E (tubulin alpha 3e)
- TUBB (tubulin beta class I)
- TUBB2A (tubulin beta 2A class IIa)
- TUBB4B (tubulin beta 4B class IVb)
- TUBB6 (tubulin beta 6 class V)
- XRCC6 (X-ray repair cross complementing 6)
- ZNF524 (zinc finger protein 524)
